Organism: Escherichia coli K-12
Source: Gene Ontology annotations
Aspect: biological process
Evidence codes: IGI genetic interaction

Genes annotated directly (1):
- sufS (L-cysteine desulfurase): acts upstream of or within, IGI with selD PMID:10829016

Further genes annotated to more specific terms (2):
selU selD

GO term: selenium compound metabolic process
The chemical reactions and pathways involving compounds that contain selenium, such as selenocysteine.
Identifier: GO:0001887
Synonyms: selenium compound metabolism; selenium metabolic process; selenium metabolism
Parent terms: is a metabolic process
Child terms with annotated genes: tRNA seleno-modification (2)
